Organism: Homo sapiens
Source: Harmonizome dataset PFOCR Pathway Figure Associations 2023
Set type: pathway

Genes (34):
ABAT, ACAA2, ADH6, AGXT, ALDH2, ATPAF2, COX15, COX17, CS, DDC, DLAT, ECHS1, EHHADH, GAD1, GLS2, GPT, GRB2, GSTZ1, HK2, MAP2K2, MT-ATP8, MT-ND1, NDUFA1, NDUFA10, NDUFB10,
NDUFS1, NDUFS2, NDUFV1, PIK3CB, PIK3R3, PPA2, PPARD, SLC25A18, UQCRFS1

Gene list: PMC3076503__F5
Bioenergenesis neurotransmitter pathways with differentially expressed genes between frontal cortex and hypothalamus (Pathway Figure Optical Character Recognition, )
Study: PMC3076503
Link: https://pfocr.wikipathways.org/figures/PMC3076503__F5.html
